Organism: Xenopus laevis
Source: Alliance of Genome Resources disease annotations
Evidence codes: IEA electronic annotation

Associated genes (2):
- apoe.L (apolipoprotein E L homeolog): marker via orthology, IEA based on APOE (Hsa)
- apoe.S (apolipoprotein E S homeolog): marker via orthology, IEA based on APOE (Hsa)

Further genes annotated to more specific terms (5):
gsn.S, osmr.L, gpnmb.L, osmr.S, gsn.L

Disease: primary cutaneous amyloidosis
An amyloidosis characterized by pruritus, skin scratching and by deposits of amyloid in the dermis.
Identifier: DOID:0050639
Synonyms: Amyloidosis IX; familial cutaneous lichen amyloidosis; familial lichen amyloidosis; familial primary localized cutaneous amyloidosis; PCA; primary localized cutaneous amyloidosis
Parent terms: is a Familial Amyloidosis; is a Genetic Skin Diseases
Child terms with annotated genes: Finnish type amyloidosis (2); primary localized cutaneous amyloidosis 1 (2); primary localized cutaneous amyloidosis 3 (1)
